Variola virus hypothetical protein (gene: F10R)
Homo sapiens, Enrichr library Virus-Host PPI P-HIPSTer 2020

Set type: human proteins that interact, or are predicted to interact, with a virus or viral protein
Resource: http://phipster.org/

Genes (91):
- PFAS (phosphoribosylformylglycinamidine synthase)
- TP53 (tumor protein p53)
- HNRNPA1 (heterogeneous nuclear ribonucleoprotein A1)
- YWHAZ (tyrosine 3-monooxygenase/tryptophan 5-monooxygenase activation protein zeta)
- PSMD4 (proteasome 26S subunit ubiquitin receptor, non-ATPase 4)
- NUDT3 (nudix hydrolase 3)
- HSP90AA1 (heat shock protein 90 alpha family class A member 1)
- STAT3 (signal transducer and activator of transcription 3)
- NUDT15 (nudix hydrolase 15)
- YWHAB (tyrosine 3-monooxygenase/tryptophan 5-monooxygenase activation protein beta)
- FN1 (fibronectin 1)
- TUBA4A (tubulin alpha 4a)
- MRPL46 (mitochondrial ribosomal protein L46)
- ATM (ATM serine/threonine kinase)
- PKM (pyruvate kinase M1/2)
- TUBA1A (tubulin alpha 1a)
- YWHAE (tyrosine 3-monooxygenase/tryptophan 5-monooxygenase activation protein epsilon)
- LILRB1 (leukocyte immunoglobulin like receptor B1)
- CD8A (CD8 subunit alpha)
- TUBB4B (tubulin beta 4B class IVb)
- KIR3DS1 (killer cell immunoglobulin like receptor, three Ig domains and short cytoplasmic tail 1)
- IDI2 (isopentenyl-diphosphate delta isomerase 2)
- ARHGEF4 (Rho guanine nucleotide exchange factor 4)
- UBC (ubiquitin C)
- NUDT10 (nudix hydrolase 10)
- NUDT16 (nudix hydrolase 16)
- NPM1 (nucleophosmin 1)
- VCP (valosin containing protein)
- ELAVL1 (ELAV like RNA binding protein 1)
- TUBB (tubulin beta class I)
- MAP3K1 (mitogen-activated protein kinase kinase kinase 1)
- TERF1 (telomeric repeat binding factor 1)
- UIMC1 (ubiquitin interaction motif containing 1)
- B2M (beta-2-microglobulin)
- NUDT12 (nudix hydrolase 12)
- NUDT13 (nudix hydrolase 13)
- TERF2 (telomeric repeat binding factor 2)
- MYH9 (myosin heavy chain 9)
- RB1 (RB transcriptional corepressor 1)
- HGS (hepatocyte growth factor-regulated tyrosine kinase substrate)
- BRCA1 (BRCA1 DNA repair associated)
- CTNNB1 (catenin beta 1)
- NUDT18 (nudix hydrolase 18)
- NUDT1 (nudix hydrolase 1)
- GRB2 (growth factor receptor bound protein 2)
- CSNK2A1 (casein kinase 2 alpha 1)
- ILK (integrin linked kinase)
- VARS1 (valyl-tRNA synthetase 1)
- SFN (stratifin)
- NUDT17 (nudix hydrolase 17)
- TUBA1B (tubulin alpha 1b)
- RBM28 (RNA binding motif protein 28)
- CDKN2A (cyclin dependent kinase inhibitor 2A)
- MSN (moesin)
- SQSTM1 (sequestosome 1)
- SRC (SRC proto-oncogene, non-receptor tyrosine kinase)
- YWHAQ (tyrosine 3-monooxygenase/tryptophan 5-monooxygenase activation protein theta)
- TUBA1C (tubulin alpha 1c)
- EZR (ezrin)
- TRIM28 (tripartite motif containing 28)
- RBM15 (RNA binding motif protein 15)
- HNRNPA2B1 (heterogeneous nuclear ribonucleoprotein A2/B1)
- RAD23B (RAD23 nucleotide excision repair protein B)
- NUCLEOLIN (nucleolin multifunctional protein)
- NUDT2 (nudix hydrolase 2)
- PRKAA1 (protein kinase AMP-activated catalytic subunit alpha 1)
- RBM8A (RNA binding motif protein 8A)
- UBD (ubiquitin like modifier D)
- RBL1 (RB transcriptional corepressor like 1)
- TARS1 (threonyl-tRNA synthetase 1)
- LILRB2 (leukocyte immunoglobulin like receptor B2)
- EGFR (epidermal growth factor receptor)
- VCAM1 (vascular cell adhesion molecule 1)
- APP (amyloid beta precursor protein)
- PABPC1 (poly(A) binding protein cytoplasmic 1)
- SUMO2 (small ubiquitin like modifier 2)
- BAG3 (BAG cochaperone 3)
- EP300 (EP300 lysine acetyltransferase)
- SUMO1 (small ubiquitin like modifier 1)
- ATXN3 (ataxin 3)
- NUDT11 (nudix hydrolase 11)
- NUDT8 (nudix hydrolase 8)
- YWHAG (tyrosine 3-monooxygenase/tryptophan 5-monooxygenase activation protein gamma)
- YWHAH (tyrosine 3-monooxygenase/tryptophan 5-monooxygenase activation protein eta)
- STAT1 (signal transducer and activator of transcription 1)
- CDK2 (cyclin dependent kinase 2)
- NOTCH1 (notch receptor 1)
- NUDT21 (nudix hydrolase 21)
- EPS15 (epidermal growth factor receptor pathway substrate 15)
- DNAJB2 (DnaJ heat shock protein family (Hsp40) member B2)
- RBL2 (RB transcriptional corepressor like 2)
